Organism: Homo sapiens
Source: Harmonizome dataset GO Biological Process Annotations 2015
Set type: biological process

Genes (96):
- TRAF6 (TNF receptor associated factor 6)
- JAG2 (jagged canonical Notch ligand 2)
- PAX9 (paired box 9)
- LAMB1 (laminin subunit beta 1)
- ENAM (enamelin)
- DLX3 (distal-less homeobox 3)
- BGLAP (bone gamma-carboxyglutamate protein)
- BMP2 (bone morphogenetic protein 2)
- CTNNB1 (catenin beta 1)
- FAM20C (FAM20C golgi associated secretory pathway kinase)
- MMP20 (matrix metallopeptidase 20)
- LHX8 (LIM homeobox 8)
- FST (follistatin)
- CHUK (component of inhibitor of nuclear factor kappa B kinase complex)
- EDAR (ectodysplasin A receptor)
- SLC34A1 (solute carrier family 34 member 1)
- TP63 (tumor protein p63)
- TGFB3 (transforming growth factor beta 3)
- ID3 (inhibitor of DNA binding 3)
- TBX1 (T-box transcription factor 1)
- MSX1 (msh homeobox 1)
- GAS1 (growth arrest specific 1)
- ZNF22 (zinc finger protein 22)
- WNT6 (Wnt family member 6)
- DLX1 (distal-less homeobox 1)
- OSR2 (odd-skipped related transciption factor 2)
- BSG (basigin (Ok blood group))
- DLX2 (distal-less homeobox 2)
- AQP3 (aquaporin 3 (Gill blood group))
- GLI3 (GLI family zinc finger 3)
- PDGFRA (platelet derived growth factor receptor alpha)
- INHBA (inhibin subunit beta A)
- NFIC (nuclear factor I C)
- GLI2 (GLI family zinc finger 2)
- BMP7 (bone morphogenetic protein 7)
- EDARADD (EDAR associated via death domain)
- HDAC1 (histone deacetylase 1)
- CSF3R (colony stimulating factor 3 receptor)
- FGF8 (fibroblast growth factor 8)
- HAND2 (heart and neural crest derivatives expressed 2)
- NKX2-3 (NK2 homeobox 3)
- FGF10 (fibroblast growth factor 10)
- LEF1 (lymphoid enhancer binding factor 1)
- SDC1 (syndecan 1)
- ITGA6 (integrin subunit alpha 6)
- HAND1 (heart and neural crest derivatives expressed 1)
- AXIN2 (axin 2)
- AMTN (amelotin)
- BCL11B (BCL11 transcription factor B)
- NF2 (NF2, moesin-ezrin-radixin like (MERLIN) tumor suppressor)
- AQP6 (aquaporin 6)
- HDAC2 (histone deacetylase 2)
- BCL2L11 (BCL2 like 11)
- LAMA5 (laminin subunit alpha 5)
- AQP5 (aquaporin 5)
- WNT10A (Wnt family member 10A)
- TUFT1 (tuftelin 1)
- ADM (adrenomedullin)
- TNC (tenascin C)
- SMO (smoothened, frizzled class receptor)
- LRP6 (LDL receptor related protein 6)
- PERP (p53 apoptosis effector related to PMP22)
- BCOR (BCL6 corepressor)
- CTNNA1 (catenin alpha 1)
- ODAM (odontogenic, ameloblast associated)
- TGFB2 (transforming growth factor beta 2)
- ANKRD11 (ankyrin repeat domain 11)
- OSR1 (odd-skipped related transcription factor 1)
- FOXC1 (forkhead box C1)
- BMP4 (bone morphogenetic protein 4)
- RUNX2 (RUNX family transcription factor 2)
- SHH (sonic hedgehog signaling molecule)
- EDA (ectodysplasin A)
- COL1A2 (collagen type I alpha 2 chain)
- AMELX (amelogenin X-linked)
- AQP1 (aquaporin 1 (Colton blood group))
- SCN5A (sodium voltage-gated channel alpha subunit 5)
- MYO5A (myosin VA)
- SLC24A4 (solute carrier family 24 member 4)
- CA2 (carbonic anhydrase 2)
- LRP4 (LDL receptor related protein 4)
- CSF1 (colony stimulating factor 1)
- TCF7L2 (transcription factor 7 like 2)
- ACVR2B (activin A receptor type 2B)
- TWIST1 (twist family bHLH transcription factor 1)
- KLK4 (kallikrein related peptidase 4)
- SOSTDC1 (sclerostin domain containing 1)
- FGF4 (fibroblast growth factor 4)
- BMPR1A (bone morphogenetic protein receptor type 1A)
- FGFR2 (fibroblast growth factor receptor 2)
- ITGB4 (integrin subunit beta 4)
- PITX2 (paired like homeodomain 2)
- AMBN (ameloblastin)
- BAX (BCL2 associated X, apoptosis regulator)
- WNT7B (Wnt family member 7B)
- HTRA1 (HtrA serine peptidase 1)

Gene set: odontogenesis
The process whose specific outcome is the progression of a tooth or teeth over time, from formation to the mature structure(s). A tooth is any hard bony, calcareous, or chitinous organ found in the mouth or pharynx of an animal and used in procuring or masticating food. (Gene Ontology, GO_0042476)
Link: http://amigo.geneontology.org/amigo/term/GO:0042476
